# TG(20:2n6/18:1(11Z)/22:5(4Z,7Z,10Z,13Z,16Z))

Organism: Homo sapiens
Source: Harmonizome dataset HMDB Metabolites of Enzymes
Set type: metabolite
Association: protein-metabolite associations by manual literature curation
Measurement: association by literature curation

Genes (34):
MOGAT1, CPT2, MOGAT2, PNLIP, APOB, CPT1A, CD36, P4HB, MGLL, APOA4, LIPA, LIPG, PLB1, CEL, PNLIPRP2, LIPC, APOA1, LIPF, PNLIPRP1, MOGAT3, CES1, DGAT1, MTTP, LPL, APOC3,
APOE, PNPLA4, SLC27A1, CPT1B, DGAT2, CETP, LIPE, APOA5, PNPLA3

Link: http://www.hmdb.ca/metabolites/HMDB53386
